TNF receptor-associated periodic syndrome
Rattus norvegicus, Rat Genome Database disease ontology annotations

An autoinflammatory disease characterized by recurrent fever, abdominal pain, localized tender skin lesions, arthralgia and myalgia associated with skin, joint, ocular and serosal inflammation that has material basis in heterozygous mutation in the TNFRSF1A gene on chromosome 12p13.

Identifier: DOID:0090018
Synonyms: autosomal dominant familial periodic fever; familial hibernian fever; FHF; FPF; hibernian fever; TNF receptor 1-associated periodic syndrome
Parent terms: is a autosomal dominant disease; is a autoinflammatory disease; is a Hereditary Autoinflammatory Diseases
Evidence codes: ISO sequence orthology; ISS sequence or structural similarity

Genes annotated directly (1):
- Tnfrsf1a (TNF receptor superfamily member 1A): ISO from CTD; ISO from ClinVar PMID:10199409; ISS from MouseDO | susceptibility, ISO from OMIM
